Lung V2 (HLCA)-ann Finest level-Peribronchial Fibroblasts
Homo sapiens, Enrichr library Azimuth 2023

Set type: marker genes of a cell type
Resource: https://azimuth.hubmapconsortium.org/

Genes (9):
- A2M (alpha-2-macroglobulin)
- BGN (biglycan)
- C1S (complement C1s)
- COL1A2 (collagen type I alpha 2 chain)
- COL3A1 (collagen type III alpha 1 chain)
- DCN (decorin)
- LUM (lumican)
- MFAP4 (microfibril associated protein 4)
- MGP (matrix Gla protein)
